# mmu-miR-144-5p

Organism: Mus musculus
Source: DIANA-TarBase v9

Targets supported by HITS-CLIP (397):
4931414P19Rik, Abcb7, Abcc3, Abcd2, Abcd3, Abcg2, Abhd14b, Acaa1b, Acsl1, Acsl4, Adcy4, Adgrg1, Adk, Akirin1, Alb, Aldh6a1, Aldoa, Ampd2, Anapc1, Apob, Arf4, Arfgef2, Arl4a, Asah1, Asb15,
Atf4, Atf7ip, Atl2, Atn1, Atp5f1a, Atp6v0e, Atp6v1e1, Atp9b, B3gnt2, B4galt1, Bcar3, Bcat2, Becn1, Bhmt2, Bkgd, Bltp1, Brd9, Bsg, C3, C4bp, C8a, Ca8, Cand2, Cat, Cbll1,
Ccdc6, Ccnd2, Ccnk, Cdc42, Cdh2, Cdk11b, Cep350, Ces3a, Ces3b, Cfh, Chd7, Chuk, Cltc, Copb2, Cops9, Coq6, Cp, Cpd, Cpeb2, Cpeb4, Cped1, Cps1, Cpt1a, Crat, Crybg1,
Cs, Ctdp1, Ctdspl2, Ctnnb1, Ctnnd1, Ctsb, Ctsl, Ctss, Ctsz, Cxcl12, Cyb5b, Cyp2c29, Dag1, Dbt, Dcaf5, Dcps, Derl2, Dhrs4, Dlc1, Dll4, Dnajb9, Dnajc13, Dph6, Dsp, Dync1li2,
Ech1, Echdc2, Echs1, Eci2, Edem1, Edrf1, Ehhadh, Eif3a, Eif3c, Eif4g1, Eif4g2, Eipr1, Ell, Elovl1, Elovl5, Elp1, Emc1, Entpd6, Exoc4, F2, F2r, Fah, Fam162a, Fastk, Fbp1,
Fbxo21, Fga, Fmo5, Fn1, Fndc3a, Fndc3b, Foxp4, Fry, Gabarap, Gadd45a, Gadd45b, Gcn1, Gk, Glul, Glyr1, Gm45234, Gmppa, Gna11, Gosr2, Gpcpd1, Gstm4, Gulo, Hadha, Hao1, Hbp1,
Hcfc2, Hdac3, Hectd1, Hey1, Hivep2, Hmox1, Hsd17b11, Hsd17b13, Hsp90ab1, Hsp90b1, Htt, Hykk, Ibtk, Ifi27, Igf1, Igf2r, Il2rb, Ing4, Insig2, Iqgap2, Ireb2, Irf2bpl, Itih3, Itih4, Ivd,
Jak2, Jcad, Kdm1a, Khdrbs1, Kif16b, Klf9, Klhl9, Kng1, Kpna3, Kpna4, Kyat1, Lamp1, Larp1, Larp4b, Lgals9, Lgr4, Lipa, Lnpep, Lnpk, Lpin1, Lrpprc, Macf1, Magi3, Man1a, Man2a1,
Maob, Map1a, Mapk8ip3, Max, Mbnl1, Mcm10, Mcu, Mga, Mmut, Mocs1, Mphosph9, Mpi, Mpst, Mpv17, Mrc1, Mttp, Mug1, Mybpc3, Myc, Naa12, Naa30, Nacc2, Nadk, Nbr1, Ndel1,
Ndrg2, Ndufa1, Ndufa5, Ndufs1, Nfat5, Nisch, Nkap, Nploc4, Npr1, Nr1h4, Nt5dc3, Nufip2, Nup160, Oat, Odr4, Optn, Orc4, Osbpl1a, Otc, Oxct1, Pafah2, Pah, Paics, Paqr9, Pard3,
Parm1, Pccb, Pcx, Pde4a, Pde9a, Pdhb, Pdia6, Peli1, Pepd, Pfn2, Pgm1, Pgrmc1, Phactr2, Phf14, Phtf2, Pi4ka, Pik3c3, Pitpnm2, Plekhg3, Polg, Ppargc1a, Ppp1r3a, Prkacb, Prpf4b, Prpf8,
Prune1, Psap, Psma4, Psma7, Psmc5, Psme4, Ptcd3, Ptpn2, Pygl, Pzp2, Rac1, Ralgps1, Ranbp2, Ranbp6, Rap2b, Rbfa, Retsat, Rfc3, Rgn, Rhbdd1, Rhobtb1, Rlim, Rnf141, Rrbp1, Rrp36,
Rsbn1l, Sar1a, Scnn1a, Sdf4, Sel1l, Serpinc1, Sgk1, Sh3bgrl, Sh3rf2, Shb, Siae, Sipa1l1, Slc16a2, Slc25a3, Slc25a39, Slc29a1, Slc30a5, Slc47a1, Slc6a8, Slc7a2, Slx4, Snap47, Snip1, Son, Sorbs2,
Spacdr, Speg, Sptan1, Srsf1, Sspn, St8sia4, Stag2, Stk24, Sult2a8, Supt5, Tab2, Tab3, Tbc1d17, Tbl3, Tead1, Tecr, Tex2, Tlcd2, Tle5, Tln1, Tmbim6, Tmcc3, Tmem135, Tmem150a, Tmem161a,
Tmem183a, Tmem25, Tmem256, Tmem268, Tmem68, Tnpo1, Trp53inp2, Tsc2, Tshz1, Tst, Ttn, Tut4, Txlnb, Txnrd1, Ube2b, Ube2k, Ubp1, Ubr2, Ubr5, Uckl1, Uhrf2, Ulk1, Ulk2, Upp2, Uqcc1,
Uri1, Uso1, Usp28, Usp33, Usp34, Usp47, Virma, Vps35, Vwa8, Wars1, Wbp1l, Wdfy2, Wdr36, Wdr48, Wipf2, Wsb1, Xpo1, Yipf2, Zfand2b, Zfp609, Zranb2, Zyg11a
